microRNA set: Smooth muscle cell of the brachiocephalic vasculature
Species: Homo sapiens
Database: miEAA, Published cell specific mature

microRNAs (5):
- hsa-miR-153-3p
- hsa-miR-499a-5p
- hsa-miR-449b-5p
- hsa-miR-219b-3p
- hsa-miR-454-3p
